RBP3 (Homo sapiens): relations recorded in MSigDB transcription factor motif sets

RBP3 has its expression controlled by ESRRA; FOXA1; FOXD3; FOXF2; FOXI1; FOXJ1; FOXO4; LMO2; PITX2; SREBF1; SRY; VSX1.